Organism: Candida parapsilosis CDC317
Source: Gene Ontology annotations
Aspect: molecular function
Evidence codes: IEA electronic annotation

Genes annotated directly (1):
- ESA1 (NuA4 histone acetyltransferase complex catalytic subunit): enables, IEA

GO term: peptide butyryltransferase activity
Catalysis of the reaction: butyryl-CoA + lysine in peptide = CoA + N-butyryl-lysine-peptide.
Identifier: GO:0140065
Parent terms: is a acyltransferase activity, transferring groups other than amino-acyl groups
